Haemophilus influenzae: curated Gene Ontology annotations
Source: UniProt-GOA
Evidence codes: EXP inferred from experiment; IMP mutant phenotype; IPI physical interaction

lipopolysaccharide biosynthetic process (biological process, GO:0009103)
- lex2b (Glycosyl transferase family 25 domain-containing protein): involved in, IMP PMID:19289512

symbiont-mediated suppression of host immunoglobulin-mediated immune response (biological process, GO:0141140)
- iga (Immunoglobulin A1 protease autotransporter): involved in, EXP PMID:18165266

cell outer membrane (cellular component, GO:0009279)
- ompA (Outer membrane protein P5): located in, EXP PMID:7909539

pilus (cellular component, GO:0009289)
- ompA: located in, EXP PMID:7909539

glycosyltransferase activity (molecular function, GO:0016757)
- lic2B (Lipooligosaccharide biosynthesis protein lic2B): enables, IMP PMID:21357723

identical protein binding (molecular function, GO:0042802)
- hap (Adhesion and penetration protein autotransporter): enables, IPI with UniProtKB:P45387 PMID:21841773

protein binding (molecular function, GO:0005515)
- Q4KTX9 (Hsf): enables, IPI with UniProtKB:P04004 PMID:24664511
